Organism: Homo sapiens
Source: Enrichr library PheWeb 2019
Set type: genes mapped to variants associated with a trait
Resource: http://pheweb.sph.umich.edu/

Genes (19):
- KRT13 (keratin 13)
- WDR59 (WD repeat domain 59)
- KIAA0087 (KIAA0087 lncRNA)
- GABRG3 (gamma-aminobutyric acid type A receptor subunit gamma3)
- CALD1 (caldesmon 1)
- PTAR1 (protein prenyltransferase alpha subunit repeat containing 1)
- NCK2 (NCK adaptor protein 2)
- AC005008.2
- DMRT2 (doublesex and mab-3 related transcription factor 2)
- RHCG (Rh family C glycoprotein)
- MRPS18A (mitochondrial ribosomal protein S18A)
- ASIC2 (acid sensing ion channel subunit 2)
- FOXP4 (forkhead box P4)
- ATP1B3 (ATPase Na+/K+ transporting subunit beta 3)
- ETV1 (ETS variant transcription factor 1)
- SNTG2 (syntrophin gamma 2)
- THRB (thyroid hormone receptor beta)
- ARMC1 (armadillo repeat containing 1)
- CDC73 (cell division cycle 73)

Gene list: Other infectious and parasitic diseases
